# regulation of macroautophagy (GO:0016241)

Organism: Drosophila melanogaster
Source: FlyEnrichr library GO Biological Process 2018
Set type: genes annotated to a Gene Ontology biological process

Genes (22):
- Atg101 (Autophagy-related 101)
- Atg7 (Autophagy-related 7)
- Bruce (BIR repeat containing ubiquitin-conjugating enzyme)
- Buffy (buffy)
- CG8155 (uncharacterized protein)
- Dcp-1 (Death caspase-1)
- Debcl (Death executioner Bcl-2)
- ema (endosomal maturation defective)
- foxo (forkhead box, sub-group O)
- hid (head involution defective)
- Lrrk (Leucine-rich repeat kinase)
- Nprl2 (Nitrogen permease regulator-like 2)
- Nprl3 (Nitrogen permease regulator-like 3)
- p53 (p53)
- Raf (Raf oncogene)
- Ras85D (Ras oncogene at 85D)
- rl (rolled)
- S6k (Ribosomal protein S6 kinase)
- scny (scrawny)
- Sesn (Sestrin)
- mTor (mechanistic Target of rapamycin)
- Wdr24 (WD repeat domain 24)
